GO term: transcription regulator complex
Species: Homo sapiens
Database: Gene Ontology annotations
Description: A protein complex that is capable of associating with DNA by direct binding, or via other DNA-binding proteins or complexes, and regulating transcription.
Identifier: GO:0005667
Parent terms: is a protein-containing complex
Child terms with annotated genes: RNA polymerase I transcription regulator complex (6); NuRD complex (16); transcription repressor complex (102); snRNA-activating protein complex (5); RNA polymerase II transcription regulator complex (298); RNA polymerase III transcription regulator complex (10); CHOP-ATF3 complex (2)
Aspect: cellular component
Further genes annotated only to more specific terms: 309
Evidence codes: IBA biological aspect of ancestor; IC inferred by curator; IDA direct assay; IEA electronic annotation; IGI genetic interaction; IMP mutant phenotype; IPI physical interaction; ISS sequence or structural similarity; NAS non-traceable author statement; TAS traceable author statement

Genes annotated directly (83):
- FOXP2 (forkhead box P2): part of, IPI PMID:16407075; IPI PMID:25027557; IEA
- FOXP1 (forkhead box P1): part of, IPI PMID:20950788; IPI PMID:25027557; IEA
- PMF1 (polyamine modulated factor 1): part of, TAS PMID:10419538
- SET (SET nuclear proto-oncogene): part of, NAS PMID:11830591
- SKI (SKI proto-oncogene): part of, ISS; IBA
- TP53 (tumor protein p53): part of, IGI with POU4F2 (has input BAX) PMID:17145718; IEA
- POU5F1 (POU class 5 homeobox 1): part of, IDA PMID:19736317
- FOXP4 (forkhead box P4): part of, IPI PMID:25027557; IEA
- PITX2 (paired like homeodomain 2): part of, IDA PMID:15385555; IEA
- MEF2B (myocyte enhancer factor 2B): part of, IDA PMID:15567413
- GFI1B (growth factor independent 1B transcriptional repressor): part of, IDA PMID:15920471
- CEBPA (CCAAT enhancer binding protein alpha): part of, IDA (part of hepatocyte) PMID:24429361; IEA
- DDIT3 (DNA damage inducible transcript 3): part of, NAS PMID:15775988
- POU4F2 (POU class 4 homeobox 2): part of, IGI with TP53 (has input UniProtKB:Q07813) PMID:17145718
- PARP1 (poly(ADP-ribose) polymerase 1): part of, IDA PMID:19303849
- NCOA6 (nuclear receptor coactivator 6): part of, TAS PMID:11443112; IBA
- TCF3 (transcription factor 3): part of, IDA PMID:10775504; IDA PMID:15044608; IDA PMID:2503252; IBA
- TAF1 (TATA-box binding protein associated factor 1): part of, IPI with TAF7 PMID:25412659
- RBM14 (RNA binding motif protein 14): part of, IPI with PARP1 PMID:11443112; IPI with XRCC5 PMID:11443112
- RFX3 (regulatory factor X3): part of, IEA; ISS PMID:20413507
- ASCC1 (activating signal cointegrator 1 complex subunit 1): part of, IDA PMID:12077347
- EPAS1 (endothelial PAS domain protein 1): part of, IDA PMID:9000051; IEA; IBA
- SOX2 (SRY-box transcription factor 2): part of, TAS PMID:19736317
- LMO2 (LIM domain only 2): part of, IDA PMID:16314316
- XRCC6 (X-ray repair cross complementing 6): part of, IDA PMID:12145306
- FIGLA (folliculogenesis specific bHLH transcription factor): part of, IDA PMID:15044608
- NAA15 (N-alpha-acetyltransferase 15, NatA auxiliary subunit): part of, IDA PMID:12145306
- ANP32A (acidic nuclear phosphoprotein 32 family member A): part of, NAS PMID:11830591
- RARA (retinoic acid receptor alpha): part of, IPI PMID:10698945; IPI PMID:20543827; IPI PMID:21152046; IPI PMID:9430642; 1 more
- HAX1 (HCLS1 associated protein X-1): part of, IDA PMID:23001182
- ZFPM1 (zinc finger protein, FOG family member 1): part of, IDA PMID:15920471
- SUB1 (SUB1 regulator of transcription): part of, IDA PMID:8062391; IBA
- HDAC9 (histone deacetylase 9): part of, IDA PMID:15567413; IDA PMID:19303849
- STAT3 (signal transducer and activator of transcription 3): part of, IDA (part of hepatocyte) PMID:24429361
- RELA (RELA proto-oncogene, NF-kB subunit): part of, IDA PMID:12048232
- FOXF1 (forkhead box F1): part of, TAS PMID:9722567
- SOX17 (SRY-box transcription factor 17): part of, IDA PMID:19736317; IEA
- IVNS1ABP (influenza virus NS1A binding protein): part of, TAS PMID:9696811
- TP73 (tumor protein p73): part of, IPI PMID:27716744; IEA
- HES6 (hes family bHLH transcription factor 6): part of, IEA; ISS PMID:10851137
- MED23 (mediator complex subunit 23): part of, IDA PMID:9989412; IBA
- SPI1 (Spi-1 proto-oncogene): part of, IDA (part of hepatocyte) PMID:24429361
- MEF2A (myocyte enhancer factor 2A): part of, IDA PMID:16043483
- TCF4 (transcription factor 4): part of, IBA; IEA; ISS PMID:8978694
- SMAD4 (SMAD family member 4): part of, IPI with UniProtKB:P70056 PMID:12374795; IPI with UniProtKB:Q8JIT7 PMID:12374795; IDA PMID:17438144; IEA
- BEX1 (brain expressed X-linked 1): part of, IDA PMID:16314316
- GCM1 (GCM transcription factor 1): part of, IDA PMID:15385555
- FOXF2 (forkhead box F2): part of, IDA PMID:9722567
- SCX (scleraxis bHLH transcription factor): part of, IDA PMID:10775504
- NR1I2 (nuclear receptor subfamily 1 group I member 2): part of, IPI PMID:12909012; IPI PMID:23602807
- FLYWCH1 (FLYWCH-type zinc finger 1): part of, IMP PMID:30097457
- LDB1 (LIM domain binding 1): part of, IDA PMID:16314316; IBA; IEA
- AHR (aryl hydrocarbon receptor): part of, TAS PMID:19538249
- MED27 (mediator complex subunit 27): part of, IDA PMID:9989412
- SIX1 (SIX homeobox 1): part of, ISS; IBA; IEA
- TP63 (tumor protein p63): part of, IPI PMID:27716744; IEA
- MLXIPL (MLX interacting protein like): part of, NAS PMID:11230181; IEA
- GATA1 (GATA binding protein 1): part of, IDA PMID:15920471
- HCLS1 (hematopoietic cell-specific Lyn substrate 1): part of, IDA PMID:23001182
- NCOA2 (nuclear receptor coactivator 2): part of, IPI PMID:11265755; IPI PMID:21152046; IPI PMID:26820900; IPI PMID:9430642; 1 more
- MED7 (mediator complex subunit 7): part of, IDA PMID:9989412
- MTA2 (metastasis associated 1 family member 2): part of, IDA PMID:15920471
- NCOA1 (nuclear receptor coactivator 1): part of, IPI PMID:12909012; IPI PMID:20543827; IPI PMID:20682316; IEA
- HMGA1 (high mobility group AT-hook 1): part of, TAS PMID:10428834
- NHLH2 (nescient helix-loop-helix 2): part of, TAS PMID:16314316
- SNF8 (SNF8 subunit of ESCRT-II): part of, IDA PMID:10419521
- CTNNB1 (catenin beta 1): part of, IDA PMID:11751639; IEA
- ZFHX3 (zinc finger homeobox 3): part of, IDA PMID:10318867
- NKX2-5 (NK2 homeobox 5): part of, IC PMID:9312027; IEA
- SMAD2 (SMAD family member 2): part of, IDA PMID:17438144; IEA
- FOXE3 (forkhead box E3): part of, IDA PMID:10652278
- TAL1 (TAL bHLH transcription factor 1, erythroid differentiation factor): part of, IDA PMID:15920471; IEA
- FOXH1 (forkhead box H1): part of, IDA PMID:17438144; IEA
- FOXP3 (forkhead box P3): part of, IPI PMID:25567984; IEA
- PRKDC (protein kinase, DNA-activated, catalytic subunit): part of, IDA PMID:19303849
- SMAD3 (SMAD family member 3): part of, IDA PMID:21947082; IPI PMID:25060702; IEA
- ESR1 (estrogen receptor 1): part of, IPI PMID:11265755
- TAF7 (TATA-box binding protein associated factor 7): part of, IPI with TAF1 PMID:25412659
- USF1 (upstream transcription factor 1): part of, IDA PMID:19303849
- RXRA (retinoid X receptor alpha): part of, IPI PMID:10698945; IPI PMID:20682316; IPI PMID:21152046; IPI PMID:23602807; 2 more
- MED17 (mediator complex subunit 17): part of, IDA PMID:9989412
- LEF1 (lymphoid enhancer binding factor 1): part of, IDA PMID:11751639; IDA PMID:23001182
- NKX2-1 (NK2 homeobox 1): part of, IPI PMID:25060702; IEA

Genes annotated directly: part of, IBA (39):
TRERF1, JUND, SKOR2, HIF1A, ZNF541, RCOR1, NFATC1, RCOR2, CREBBP, HIF3A, YY2, TLE7, SIX6, LDB2, TLE4, NR4A2, TLE6, NFATC3, SIX2, TLE1, TLE3, DACH2, SIX3, GPS2, JUNB,
PTOV1, SIX5, MIDEAS, ATF7IP2, MED25, SIX4, TEAD1, TLE2, SKIL, ANHX, ZFP42, TCF12, NFAT5, RCOR3

Genes annotated directly: part of, IEA (104):
FOS, TFEB, HNF1B, E2F2, CDK2, SMAD1, CDK4, BMAL2, DMBX1, HOXA10, HDAC1, ATF5, NFYC, ARID5A, SMAD6, PUS1, NPAS2, MGA, ATF1, POU3F2, E2F8, ONECUT3, HNF1A, YAP1, ALX1,
MAFB, KLF4, TBX2, ASCL4, ATF4, TFDP2, CREM, PITX1, BSX, TFDP3, BMAL1, PDLIM1, ASCL3, SOX18, E2F7, MSX2, SMAD9, E2F6, LHX3, HOXD12, PBX1, RBPJL, SOX4, E2F1, HOXB13,
RBPJ, WWTR1, LHX1, RB1, PKNOX1, CLOCK, SOX15, POU2F3, AJUBA, SMAD7, AATF, BARX2, E2F5, MEIS1, SOX8, KAT5, SMAD5, CREG1, HOXA9, ALX4, TCF21, GATA6, ARNT2, NR2E3, MSX1,
PBX2, E2F3, NFYB, POU3F1, SOX14, RIOX2, TFAP2D, GSC, HELT, ANKRD1, SATB2, CREB1, E2F4, LBX1, SNAI3, ABT1, ISL1, ARNT, GATA2, PBXIP1, CRX, KLF5, TFDP1, PBX3, ASCL5,
TBX5, SIN3A, SSBP3, SOX9

Genes annotated directly: part of, ISS (4):
KDM1A, LMO4, MYOG, NAA16

Genes annotated directly: part of, IBA; IEA (17):
ATF7IP DACH1 EP300 JUN NFATC2 NFATC4 NPAS4 NR4A1 NR4A3 PROP1 RBL1 RBL2 SKOR1 TEAD2 TEAD3 TEAD4 YY1

Genes annotated directly: part of, ISS; IEA (6):
HAND2 HOXA11 MYOD1 NR6A1 PTF1A RARG
